# short-chain fatty acid catabolic process

Organism: Rattus norvegicus
Source: Gene Ontology annotations
Aspect: biological process
Evidence codes: IBA biological aspect of ancestor; ISO sequence orthology

The chemical reactions and pathways resulting in the breakdown of a short-chain fatty acid. A short-chain fatty acid has an aliphatic tail containing fewer than 6 carbons.

Genes annotated directly (1):
- Ces1d (carboxylesterase 1D): acts upstream of or within, ISO | involved in, IBA

Genes annotated directly: involved in, IBA (6):
Ces1a, Ces1c, Ces1dl1, Ces1e, Ces1f, Cesl1

Further genes annotated to more specific terms (2):
- Phyh (phytanoyl-CoA 2-hydroxylase)
- Acads (acyl-CoA dehydrogenase short chain)

Identifier: GO:0019626
Synonyms: short-chain fatty acid breakdown; short-chain fatty acid catabolism; short-chain fatty acid degradation
Parent terms: is a fatty acid catabolic process; is a short-chain fatty acid metabolic process
Child terms with annotated genes: 2-oxobutyrate catabolic process (1); butyrate catabolic process (1)
